GO term: AP-5 adaptor complex
Species: Canis lupus familiaris
Database: Gene Ontology annotations
Description: An AP-type membrane coat adaptor complex that in humans consists of beta5, zeta, mu5 and sigma5 subunits and is found associated with membranes in the endosomes; it is not clear whether AP-5 forms clathrin coats in vivo.
Identifier: GO:0044599
Synonyms: adaptor protein-5 adaptor complex
Parent terms: is a AP-type membrane coat adaptor complex
Aspect: cellular component
Evidence codes: IEA electronic annotation

Genes annotated directly (1):
- AP5Z1 (adaptor related protein complex 5 subunit zeta 1): part of, IEA
